# Stiff skin syndrome

Organism: Homo sapiens
Source: Orphanet rare diseases and associated genes

Stiff skin syndrome is a rare, slowly progressive cutaneous disease characterized by rock-hard skin bound firmly to the underlying tissues (mainly on the shoulders, lower back, buttocks and thighs), mild hypertrichosis and hyperpigmentation overlying the affected areas of skin, as well as limited joint mobility (mainly of large joints) with flexion contractures. Cutaneous nodules, affecting mostly distal interphalangeal joints, as well as extracutaneous manifestations, including diffuse entrapment neuropathy, scoliosis, a tiptoe gait and a narrow thorax, may be associated. Restrictive pulmonary changes, muscle weakness, short stature and growth delay have also been reported. No vascular hyperreactivity, immunologic abnormalities nor visceral, muscular or bone involvement has been described.

Associated genes (1):
- FBN1 (fibrillin 1): disease-causing germline mutation(s), PMID:20375004

Identifier: ORPHA:2833
Parent terms: is a Unclassified genetic skin disorder
